Organism: Homo sapiens
Source: miEAA, NPInter mature

microRNAs (1):
- hsa-miR-106a-3p

microRNA set: CTD-3203P2.1
